# abnormal bone strength

Organism: Mus musculus
Source: Mouse Genome Informatics, Mammalian Phenotype annotations of single-gene genotypes

change in the ability of bone to endure the application of force without yielding or breaking

Genes whose perturbation gives this phenotype (3):
- Sparc (secreted acidic cysteine rich glycoprotein): Sparc<tm1Hwe>/Sparc<tm1Hwe> PMID:10749571
- Thra (thyroid hormone receptor alpha): Thra<tm1Syc>/Thra<+> PMID:24914936
- hl (hair loss): hl/hl PMID:13715315

Further genes annotated to more specific terms (72):
- Serpinf1 (serine (or cysteine) peptidase inhibitor, clade F, member 1)
- Ly6a (lymphocyte antigen 6 family member A)
- Chad (chondroadherin)
- Gt(ROSA)26Sor (gene trap ROSA 26, Philippe Soriano)
- Id1 (inhibitor of DNA binding 1, HLH protein)
- Akr1a1 (aldo-keto reductase family 1, member A1)
- Wnt16 (WNT family member 16)
- Csf1r (colony stimulating factor 1 receptor)
- Alpl (alkaline phosphatase, liver/bone/kidney)
- Ano5 (anoctamin 5)
- Cd14 (CD14 antigen)
- Fgfr3 (fibroblast growth factor receptor 3)
- Col1a2 (collagen, type I, alpha 2)
- Ccr2 (C-C motif chemokine receptor 2)
- Frzb (frizzled-related protein)
- Cldn18 (claudin 18)
- Mims1 (mitochondrial inner membrane scaffold 1)
- Slc24a3 (solute carrier family 24 (sodium/potassium/calcium exchanger), member 3)
- Il10 (interleukin 10)
- Myog (myogenin)
- Sost (sclerostin)
- Tnfrsf11b (tumor necrosis factor receptor superfamily, member 11b (osteoprotegerin))
- Slc38a10 (solute carrier family 38, member 10)
- Ager (advanced glycosylation end product-specific receptor)
- Clec11a (C-type lectin domain family 11, member a)
- Fzd9 (frizzled class receptor 9)
- Cav1 (caveolin 1, caveolae protein)
- Ncor2 (nuclear receptor co-repressor 2)
- hydro
- Pls3 (plastin 3 (T-isoform))
- Suco (SUN domain containing ossification factor)
- Adipoq (adiponectin, C1Q and collagen domain containing)
- Esr2 (estrogen receptor 2 (beta))
- Col12a1 (collagen, type XII, alpha 1)
- Ppib (peptidylprolyl isomerase B)
- Rab33b (RAB33B, member RAS oncogene family)
- Stim1 (stromal interaction molecule 1)
- Notum (notum palmitoleoyl-protein carboxylesterase)
- Runx3 (runt related transcription factor 3)
- Bbx (bobby sox HMG box containing)
- Gulo (gulonolactone (L-) oxidase)
- Sfrp4 (secreted frizzled-related protein 4)
- Uros (uroporphyrinogen III synthase)
- Ppard (peroxisome proliferator activator receptor delta)
- Hax1 (HCLS1 associated X-1)
- Creb3l1 (cAMP responsive element binding protein 3-like 1)
- Ctsk (cathepsin K)
- Glrb (glycine receptor, beta subunit)
- Phospho1 (phosphatase, orphan 1)
- Snx10 (sorting nexin 10)
- Inpp5d (inositol polyphosphate-5-phosphatase D)
- Mecom (MDS1 and EVI1 complex locus)
- Lrp5 (low density lipoprotein receptor-related protein 5)
- Clcn7 (chloride channel, voltage-sensitive 7)
- Isg15 (ISG15 ubiquitin-like modifier)
- Tlr4 (toll-like receptor 4)
- Zmpste24 (zinc metallopeptidase, STE24)
- Tent5a (terminal nucleotidyltransferase 5A)
- Ebf2 (early B cell factor 2)
- Calca (calcitonin/calcitonin-related polypeptide, alpha)
- Phf20 (PHD finger protein 20)
- Csf1 (colony stimulating factor 1 (macrophage))
- Fam20c (FAM20C, golgi associated secretory pathway kinase)
- Lgals3 (lectin, galactose binding, soluble 3)
- Lrp4 (low density lipoprotein receptor-related protein 4)
- Fgf23 (fibroblast growth factor 23)
- Esr1 (estrogen receptor 1 (alpha))
- Spns2 (SPNS lysolipid transporter 2, sphingosine-1-phosphate)
- Gja1 (gap junction protein, alpha 1)
- Col1a1 (collagen, type I, alpha 1)
- Klf10 (Kruppel-like transcription factor 10)
- Mir188 (microRNA 188)

Identifier: MP:0001542
Parent terms: is a abnormal skeleton physiology
Child terms with annotated genes: fragile skeleton (27); increased bone strength (15); decreased bone strength (38); decreased energy dissipated prior to femur fracture (4)
